regulation of cilium assembly
Gallus gallus, Gene Ontology annotations

Any process that modulates the frequency, rate or extent of cilium assembly.

Identifier: GO:1902017
Synonyms: regulation of ciliogenesis
Parent terms: is a regulation of plasma membrane bounded cell projection assembly; is a regulation of organelle assembly
Regulates: regulates cilium assembly
Child terms with annotated genes: positive regulation of cilium assembly (20); negative regulation of cilium assembly (18); regulation of non-motile cilium assembly (4); regulation of motile cilium assembly (4)
Aspect: biological process
Evidence codes: IBA biological aspect of ancestor; IEA electronic annotation; ISS sequence or structural similarity

Genes annotated directly (3):
- RAB11A (RAB11A, member RAS oncogene family): involved in, IEA; ISS
- DCDC2 (doublecortin domain containing 2): involved in, IBA; IEA
- ODF2 (outer dense fiber of sperm tails 2): involved in, IBA

Genes annotated directly: involved in, IEA (8):
IFT88, ATG3, TCTEX1D2, MAPK15, IFT20, RAB11FIP3, MCIDAS, IFT140

Further genes annotated to more specific terms (35):
CCDC88A, A0A3Q2UD49, TRIM32, SEPTIN7, KIF24, A0A8V0YN14, EVI5L, KCTD10, MPHOSPH9, LUZP1, CEP97, SEPTIN9, CEP135, CDK10, TESK1, TAPT1, RAB10, LIMA1, CEP128, WRAP73, RBX1, MNS1, GDI1, RAB7L1, ZMYND10,
WDR44, CCP110, KCTD17, YAP1, TBC1D30, CROCC, RABL3, TBC1D7, KATNIP, CUL3
